microRNA set: microglial cell activation involved in immune response (GO:0002282)
Species: Homo sapiens
Database: miEAA, GO Annotations indirect mature

microRNAs (16):
hsa-miR-107, hsa-miR-296-3p, hsa-miR-29b-3p, hsa-miR-34a-5p, hsa-miR-3691-5p, hsa-miR-376b-5p, hsa-miR-376c-5p, hsa-miR-3939, hsa-miR-4752, hsa-miR-5191, hsa-miR-588, hsa-miR-659-3p, hsa-miR-7114-5p, hsa-miR-8056, hsa-miR-8485, hsa-miR-9-5p
